Nance-Horan syndrome
Homo sapiens, Enrichr library Rare Diseases AutoRIF ARCHS4 Predictions

Set type: genes associated with a disease
Resource: https://amp.pharm.mssm.edu/geneshot/

Genes (200):
ACACA, ACLY, ACSL3, ADGRA3, ADGRL2, ADNP, AFDN, AFF4, AGAP1, AHCY, AJUBA, AMOT, AMOTL1, ANKRD17, ARHGAP35, ARHGAP5, ARHGEF12, ARSL, ATP2A2, BAIAP2L1, BMPR1A, BMPR2, BMS1, CAMSAP2, CARMIL1,
CASK, CDC42BPA, CDC42BPB, CDH1, CGNL1, CKAP5, CLOCK, CLTC, CMTM4, COBL, COL4A5, CSE1L, CSNK2A1, CTNNA1, CTNNAL1, CTNNB1, CTNND1, CTSV, DAG1, DLG1, DLG5, DNAJC10, DOCK1, DSG2, DSP,
DST, DYNC1H1, ECT2, EIF1AX, EIF2S3, EIF4G1, EIF4G3, ENAH, ESRP1, ESRP2, EXOC6B, FANCI, FERMT2, FGFR2, FHIP1A, FLNB, FRAS1, FRK, FXR1, GATA6, GOLGA4, GOLGB1, GRHL2, GTF3C1, HACD3,
HEATR1, HECTD1, HLTF, HMGB3, HNRNPU, HUWE1, IGSF3, INTU, IPO5, IPO7, JADE3, JPT2, KCTD3, KIAA1217, KIAA1671, KTN1, LAMA1, LAPTM4B, LARP1, LARP4, LGR4, LIFR, LIMCH1, LMTK2, LPP,
LRATD2, LRIG3, LRP6, MAGEB17, MAL2, MAPK6, MCM8, MDN1, MED14, MID1, MPDZ, MRTFB, MTOR, MYH10, MYO1B, MYO5B, MYO6, MYORG, NAV2, NCKAP1, NEO1, NF1, NSD1, NUCKS1, NUP133,
NUP155, NUP205, OCLN, OSBP, OSBPL10, PANK3, PATJ, PAWR, PGM3, PHKA1, PIK3C2A, PKP2, PKP4, PLEKHA5, PLS3, POGZ, POLA1, PRKAA2, PRKCI, PRKDC, PSME4, PTGFRN, PTK2, PTPN11, PTPN13,
PTPN14, PTPN3, PTPRF, PTPRG, PTPRK, QSER1, RANBP2, RHOBTB3, RP5-862P8.2, RYK, SACK1H, SELENOI, SEPTIN10, SHROOM3, SIX4, SLC16A1, SLK, SMAD5, SMARCA1, SMC1A, SPTBN1, SPTLC3, TANC1, TAOK1, TASOR2,
TEAD1, TEAD2, TICRR, TJP1, TMEM245, TMTC3, TOM1L1, TRIM24, UBA2, UBR5, UNC13B, URB1, USO1, USP9X, WASL, WWC1, WWC2, XPO1, XRCC2, YAP1, YES1, YIPF6, ZFYVE9, ZNF664, ZNF704
